microRNA set: Chronic heart failure
Species: Homo sapiens
Database: miEAA, MNDR precursor

microRNAs (13):
- hsa-mir-1-2
- hsa-mir-126
- hsa-mir-1285-1
- hsa-mir-133a-1
- hsa-mir-133a-2
- hsa-mir-146a
- hsa-mir-150
- hsa-mir-155
- hsa-mir-181c
- hsa-mir-4491
- hsa-mir-508
- hsa-mir-660
- hsa-mir-665
